# SLC39A4

Organism: Homo sapiens
Source: Enrichr library BioPlex 2017
Set type: proteins that physically interact with the named protein or belong to its complex
Resource: http://bioplex.hms.harvard.edu/

Genes (68):
ABCB10 ABCD1 ABHD12 ADCY6 ALG10 ALG8 ATP13A2 ATP2B4 ATP8B2 ATP9A CISD2 CKAP4 CUX1 EDA EFNB1 ELOVL2 FAR2 FITM2 FKRP FUT8 FZD7 GJA1 GLB1L2 GNPAT GOLIM4
GOLM1 GPD2 GPHRA HACD2 LEMD2 LETMD1 LNPK LRP10 LRRC8A LTAP1 MAN2A2 METTL9 MFSD12 MGAT5 MPZL1 MUL1 NDC1 NT5C3A OMA1 PIGW PTPN1 PTPN2 RMND1 S1PR5 SIDT2
SLC1A4 SLC35B2 SLC47A1 SLC67A1 SLITRK5 SREBF2 STEAP3 TMEM120A TMEM120B TMEM143 TMEM186 TMEM192 TMEM63B TPST2 UQCRH UXS1 VTI1B ZFPL1
